Disease: Zollinger-Ellison syndrome
Species: Homo sapiens
Database: DisGeNET, all sources
UMLS: C0043515
Class: Disease or Syndrome

Score 0.1 to 0.3 (9):
- MEN1 (menin 1)
- ATRX (ATRX chromatin remodeler)
- CDKN1A (cyclin dependent kinase inhibitor 1A)
- CDKN1B (cyclin dependent kinase inhibitor 1B)
- CDKN2B (cyclin dependent kinase inhibitor 2B)
- CDKN2C (cyclin dependent kinase inhibitor 2C)
- DAXX (death domain associated protein)
- GAST (gastrin)
- PIEZO2 (piezo type mechanosensitive ion channel component 2)

Score below 0.1, mostly text-mined (11):
- SCT (secretin)
- CCKBR (cholecystokinin B receptor)
- CHGA (chromogranin A)
- IGF1R (insulin like growth factor 1 receptor)
- IL6 (interleukin 6)
- CXCL8 (C-X-C motif chemokine ligand 8)
- MET (MET proto-oncogene, receptor tyrosine kinase)
- PPY (pancreatic polypeptide)
- SCTR (secretin receptor)
- SST (somatostatin)
- TNF (tumor necrosis factor)
